# familial focal epilepsy with variable foci 1

Organism: Rattus norvegicus
Source: Alliance of Genome Resources disease annotations
Evidence codes: IEA electronic annotation

A familial focal epilepsy with variable foci that is characterized by focal seizures arising from different cortical regions in different family members and that has material basis in heterozygous mutation in the DEPDC5 gene on chromosome 22q12.

Associated genes (1):
- Depdc5 (DEP domain containing 5, GATOR1 subcomplex subunit): implicated via orthology, IEA based on DEPDC5 (Hsa), Iml1 (Dme)

Identifier: DOID:0081421
Synonyms: FFEVF1; partial epilepsy with variable foci
Parent terms: is a familial focal epilepsy with variable foci
